Chronic myeloid leukemia ORPHA:521
Homo sapiens, Enrichr library Orphanet Augmented 2021

Set type: genes associated with a disease
Resource: http://www.orphadata.org/

Genes (103):
- ABCC1 (ATP binding cassette subfamily C member 1 (ABCC1 blood group))
- ABL1 (ABL proto-oncogene 1, non-receptor tyrosine kinase)
- ACTN4 (actinin alpha 4)
- AKT1 (AKT serine/threonine kinase 1)
- ANKRD52 (ankyrin repeat domain 52)
- AP2A1 (adaptor related protein complex 2 subunit alpha 1)
- AP3D1 (adaptor related protein complex 3 subunit delta 1)
- ARHGDIA (Rho GDP dissociation inhibitor alpha)
- ATP13A1 (ATPase 13A1)
- ATXN2L (ataxin 2 like)
- BAHD1 (bromo adjacent homology domain containing 1)
- BCL9L (BCL9 like)
- BCR (BCR activator of RhoGEF and GTPase)
- BLTP2 (bridge-like lipid transfer protein family member 2)
- BTBD2 (BTB domain containing 2)
- C22orf23 (chromosome 22 open reading frame 23)
- CABIN1 (calcineurin binding protein 1)
- CAPN15 (calpain 15)
- CENPB (centromere protein B)
- CHPF2 (chondroitin polymerizing factor 2)
- CIC (capicua transcriptional repressor)
- CIZ1 (CDKN1A interacting zinc finger protein 1)
- CPSF1 (cleavage and polyadenylation specific factor 1)
- CRAMP1 (cramped chromatin regulator 1)
- DNM2 (dynamin 2)
- EDC4 (enhancer of mRNA decapping 4)
- EEF2 (eukaryotic translation elongation factor 2)
- EIF4G1 (eukaryotic translation initiation factor 4 gamma 1)
- EP400 (E1A binding protein p400)
- ERF (ETS2 repressor factor)
- FASN (fatty acid synthase)
- FBXL19 (F-box and leucine rich repeat protein 19)
- FLNA (filamin A)
- GATAD2A (GATA zinc finger domain containing 2A)
- GIT1 (GIT ArfGAP 1)
- HCFC1 (host cell factor C1)
- HDAC7 (histone deacetylase 7)
- HNRNPUL1 (heterogeneous nuclear ribonucleoprotein U like 1)
- HSPG2 (heparan sulfate proteoglycan 2)
- INPPL1 (inositol polyphosphate phosphatase like 1)
- INTS1 (integrator complex subunit 1)
- KDM5C (lysine demethylase 5C)
- KHSRP (KH-type splicing regulatory protein)
- KMT2B (lysine methyltransferase 2B)
- KMT2D (lysine methyltransferase 2D)
- LZTR1 (leucine zipper like post translational regulator 1)
- MICALL1 (MICAL like 1)
- MINK1 (misshapen like kinase 1)
- MLLT1 (MLLT1 super elongation complex subunit)
- MTA1 (metastasis associated 1)
- MYH9 (myosin heavy chain 9)
- NACC1 (nucleus accumbens associated 1)
- NCOR2 (nuclear receptor corepressor 2)
- NIBAN2 (niban apoptosis regulator 2)
- NUMA1 (nuclear mitotic apparatus protein 1)
- PCNX3 (pecanex 3)
- PHRF1 (PHD and ring finger domains 1)
- PIEZO1 (piezo type mechanosensitive ion channel component 1 (Er blood group))
- PIP5K1C (phosphatidylinositol-4-phosphate 5-kinase type 1 gamma)
- PKD1 (polycystin 1, transient receptor potential channel interacting)
- PKD1P1 (polycystin 1, transient receptor potential channel interacting pseudogene 1)
- PLCB3 (phospholipase C beta 3)
- PLEC (plectin)
- PPP1R12C (protein phosphatase 1 regulatory subunit 12C)
- PPP6R1 (protein phosphatase 6 regulatory subunit 1)
- PRKCSH (PRKCSH beta subunit of glucosidase II)
- PRR12 (proline rich 12)
- PRRC2A (proline rich coiled-coil 2A)
- PRRC2B (proline rich coiled-coil 2B)
- PTPN23 (protein tyrosine phosphatase non-receptor type 23)
- RAI1 (retinoic acid induced 1)
- RAVER1 (ribonucleoprotein, PTB binding 1)
- REXO1 (RNA exonuclease 1 homolog)
- RPS6KA4 (ribosomal protein S6 kinase A4)
- RPTOR (regulatory associated protein of MTOR complex 1)
- RUNX1 (RUNX family transcription factor 1)
- SBF1 (SET binding factor 1)
- SBNO2 (strawberry notch homolog 2)
- SCAF1 (SR-related CTD associated factor 1)
- SCRIB (scribble planar cell polarity protein)
- SEC16A (SEC16 homolog A, endoplasmic reticulum export factor)
- SEPTIN9 (septin 9)
- SETD1A (SET domain containing 1A, histone lysine methyltransferase)
- SH3GL1 (SH3 domain containing GRB2 like 1, endophilin A2)
- SIPA1L3 (signal induced proliferation associated 1 like 3)
- SKI (SKI proto-oncogene)
- SLC38A10 (solute carrier family 38 member 10)
- SUPT6H (SPT6 homolog, histone chaperone and transcription elongation factor)
- SYMPK (symplekin scaffold protein)
- TAOK2 (TAO kinase 2)
- TBC1D10B (TBC1 domain family member 10B)
- TBC1D9B (TBC1 domain family member 9B)
- TNRC18 (trinucleotide repeat containing 18)
- TRAF7 (TNF receptor associated factor 7)
- UPF1 (UPF1 RNA helicase and ATPase)
- WIZ (WIZ zinc finger)
- ZC3H7B (zinc finger CCCH-type containing 7B)
- ZDHHC8 (zDHHC palmitoyltransferase 8)
- ZNF282 (zinc finger protein 282)
- ZNF512B (zinc finger protein 512B)
- ZNF598 (zinc finger protein 598, E3 ubiquitin ligase)
- ZNF777 (zinc finger protein 777)
- ZNF865 (zinc finger protein 865)
